dCDP biosynthetic process
Candidozyma auris, Gene Ontology annotations

The chemical reactions and pathways resulting in the formation of dCDP, deoxycytidine 5'-diphosphate.

Identifier: GO:0006240
Synonyms: dCDP anabolism; dCDP biosynthesis; dCDP formation; dCDP synthesis
Parent terms: is a deoxyribonucleoside diphosphate biosynthetic process; is a pyrimidine deoxyribonucleoside diphosphate biosynthetic process; is a pyrimidine deoxyribonucleotide biosynthetic process; is a dCDP metabolic process
Aspect: biological process
Evidence codes: IEA electronic annotation

Genes annotated directly (2):
- B9J08_004601: acts upstream of or within, IEA
- B9J08_004965: acts upstream of or within, IEA
